Organism: Mus musculus
Source: Alliance of Genome Resources disease annotations
Evidence codes: IEA electronic annotation; TAS traceable author statement

Associated genes (2):
- Des (desmin): implicated, TAS (Des<tm1Cap>) PMID:8794866; TAS (Des<tm1.1Ccrs>) PMID:25394388; TAS (Tg(Myh6-Des*)641Rbns) PMID:11352891 | implicated via orthology, IEA based on DES (Hsa), desma (Dre) | marker via orthology, IEA based on DES (Hsa)
- Ldb3 (LIM domain binding 3): implicated, TAS (Ldb3<tm1Chen>) PMID:11696561

Disease: myofibrillar myopathy 1
A myofibrillar myopathy that has material basis in heterozygous, homozygous, or compound heterozygous mutation in the desmin gene on chromosome 2q35.
Identifier: DOID:0080092
Synonyms: arrhythmogenic right ventricular cardiomyopathy 7; arrhythmogenic right ventricular dysplasia, familial, 7; ARVC7; ARVD7; autosomal recessive limb-girdle muscular dystrophy due to desmin deficiency; autosomal recessive limb-girdle muscular dystrophy type 2R
Parent terms: is a arrhythmogenic right ventricular cardiomyopathy; is a autosomal dominant disease; is a myofibrillar myopathy; is a autosomal recessive limb-girdle muscular dystrophy
